Organism: Rattus norvegicus
Source: Gene Ontology annotations
Aspect: biological process
Evidence codes: IBA biological aspect of ancestor; IDA direct assay; IEA electronic annotation; IMP mutant phenotype; ISO sequence orthology

Genes annotated directly (12):
- Dnm1l (dynamin 1-like): involved in, IMP PMID:19605646; IBA; IEA; ISO
- Ogt (O-linked N-acetylglucosamine (GlcNAc) transferase): involved in, IMP PMID:24995978
- Synj2bp (synaptojanin 2 binding protein): involved in, IDA PMID:10357812
- Opa1 (OPA1, mitochondrial dynamin like GTPase): involved in, IMP PMID:19605646
- Mfn1 (mitofusin 1): involved in, IMP PMID:19605646; IEA
- Armc1 (armadillo repeat containing 1): involved in, IEA; ISO
- Kat2a (lysine acetyltransferase 2A): involved in, IMP PMID:19542216
- Mfn2 (mitofusin 2): involved in, IMP PMID:19605646; IEA
- Bhlha15 (basic helix-loop-helix family, member a15): acts upstream of or within, ISO
- Mapt (microtubule-associated protein tau): involved in, ISO
- Lrrk2 (leucine-rich repeat kinase 2): involved in, IEA; ISO
- Cluh (CLUH binding protein of NUMT mRNA): involved in, IBA; ISO

GO term: intracellular distribution of mitochondria
Any process that establishes the spatial arrangement of mitochondria within the cell.
Identifier: GO:0048312
Synonyms: mitochondria positioning within cell; mitochondrion positioning within cell
Parent terms: is a mitochondrion distribution
